GO term: GDP binding
Species: Canis lupus familiaris
Database: Gene Ontology annotations
Description: Binding to GDP, guanosine 5'-diphosphate.
Identifier: GO:0019003
Parent terms: is a guanyl ribonucleotide binding; is a anion binding
Aspect: molecular function
Evidence codes: IBA biological aspect of ancestor; IEA electronic annotation; ISS sequence or structural similarity

Genes annotated directly (2):
- RAB10 (RAB10, member RAS oncogene family): enables, IEA; ISS
- RASEF (RAS and EF-hand domain containing): enables, IBA; IEA

Genes annotated directly: enables, IEA (22):
TRIM23 GBP1 RAB17 ARL8B GNAI3 RALA RAB18 RHOB RAP2C RAB29 RAB31 RAP2B RRAGD HRAS MIEF1 UCP2 GEM RAP2A RALB ARL3 RRAGC RAB35

Genes annotated directly: enables, ISS; IEA (5):
- RAB27A (RAB27A, member RAS oncogene family)
- RAB5A (RAB5A, member RAS oncogene family)
- RAB5C (RAB5C, member RAS oncogene family)
- RAB9A (RAB9A, member RAS oncogene family)
- SRP54 (signal recognition particle 54)

Genes annotated directly: enables, ISS (5):
- RAB12 (RAB12, member RAS oncogene family)
- RAB21 (RAB21, member RAS oncogene family)
- RAB22A (RAB22A, member RAS oncogene family)
- RAB2A (RAB2A, member RAS oncogene family)
- RAB8A (RAB8A, member RAS oncogene family)
